# dystrophin-associated glycoprotein complex

Organism: Homo sapiens
Source: Harmonizome dataset COMPARTMENTS Curated Protein Localization Evidence Scores
Set type: cellular component
Association: protein-cellular component associations by integrating evidence from manual literature curation
Measurement: association by literature curation

A multiprotein complex that forms a strong mechanical link between the cytoskeleton and extracellular matrix; typical of, but not confined to, muscle cells. The complex is composed of transmembrane, cytoplasmic, and extracellular proteins, including dystrophin, sarcoglycans, dystroglycan, dystrobrevins, syntrophins, sarcospan, caveolin-3, and NO synthase. (Gene Ontology, GO_0016010)

Genes (22):
DAG1 SGCB SGCD SGCE CAV3 DMD SNTG1 SGCZ SGCA SNTA1 SNTG2 SGCG SSPN PGM5 SNTB2 SNTB1 UTRN KRT8 MAGEE1 KCNJ10 KRT19 FKRP
